Organism: Homo sapiens
Source: Probes & Drugs

Targets (15):
- CYP2C19 (cytochrome P450 family 2 subfamily C member 19): biochemical pActivity 4.7
- NPSR1 (neuropeptide S receptor 1): biochemical pActivity 4.9
- CYP1A2 (cytochrome P450 family 1 subfamily A member 2): biochemical pActivity 5.6
- FTL (ferritin light chain): biochemical pActivity 4.55
- CYP3A4 (cytochrome P450 family 3 subfamily A member 4): biochemical pActivity 4.4
- LMNA (lamin A/C): biochemical pActivity 7.7
- NOS1 (nitric oxide synthase 1): inhibitor; biochemical pActivity 6.5
- ALDH1A1 (aldehyde dehydrogenase 1 family member A1): biochemical pActivity 4.6
- NOS3 (nitric oxide synthase 3): biochemical pActivity 5.03
- NOS2 (nitric oxide synthase 2): biochemical pActivity 4.43
- BLM (BLM RecQ like helicase): biochemical pActivity 4.25
- PHKA2 (phosphorylase kinase regulatory subunit alpha 2): biochemical pActivity 4.9
- TP53 (tumor protein p53): biochemical pActivity 4.9
- ALOX15 (arachidonate 15-lipoxygenase): biochemical pActivity 4.4
- CHRM1 (cholinergic receptor muscarinic 1): biochemical pActivity 4.68

Compound: PD007473
